Gene list: OCILY19 HAEMATOPOIETIC AND LYMPHOID TISSUE
Species: Homo sapiens
Database: Enrichr library Cancer Cell Line Encyclopedia
Set type: genes highly expressed in a cancer cell line relative to other lines
Resource: https://portals.broadinstitute.org/ccle/home

Genes (252):
SNRK, LYL1, NRN1, DENND6B, GPR146, HMGB4, SH2D4B, RPL28, CD79B, INTS15, SYNE3, F13A1, LAT2, ZNF318, GNG7, PPP1R18, CALHM6, CD52, HCG26, GLRA3, RNF208, LOC641365, HSPA6, GIMAP4, SCARNA2,
ZC3H12D, IGHV3-72, RAG1, ARHGAP25, CIAO3, TRABD, ZNF821, EGR4, HLA-DOA, LOC100131496, TAF8, OTUD1, DDX41, RASAL1, LRRC8C, LOC100129195, FER1L5, KAT6A, FUT7, PWRN2, ARRDC2, SCAF8, BAG6, ATF6B, NRM,
GRK2, PASK, ICOSLG, LINC00427, VPREB1, PDE4C, HLA-DQA1, LOC284551, STK38, DTX1, GBP4, PFKFB4, TCF3, CCR7, EGLN1, POLH, DMBX1, DEPP1, CCDC107, CD19, CHST15, ALKAL2, CD72, ZKSCAN4, LOC283761,
SOX7, ABHD15, MIOS, ZNF653, GPSM1, SASH3, UAP1L1, STARD9, MIOX, NIBAN3, LOC100505801, VPREB3, GH1, ARHGEF7, SDK2, LCN10, TRIM13, MYLIP, SAMTOR, NGLY1, IGLV2-14, TVP23A, LOC284749, KDM3A, BEND5,
MEF2D, HCG11, ZNF436, LOC155060, LOC728175, IGLL3P, SNHG29, LOC100506972, SHISAL2A, VWCE, KDM7A, RPL10L, DGKD, DAGLB, MAD1L1, TCL1B, MLXIP, IKBKB, PARP16, ABHD17B, CMTM2, BCL2, LOC100130458, EMCN, PCBP1,
LOC100129427, RAPGEF1, ERG, CD22, MIR210HG, PRSS55, N4BP3, FLT1, RCSD1, GZMA, RGS16, LINC00163, NRF1, BRD1, ZCCHC7, LOC100133039, STIM2, ZNF792, LOC100505976, CRAMP1, CREBBP, RP1L1, TUBA8, GANC, KLHL6,
TMEM204, RAG2, ZBTB3, ATP8A2, LOC149086, RLF, TEX13A, H4C2, ZNF395, FGF22, RNF175, SRF, DDN, LOC100507634, FCMR, ARID1B, ZNF282, SF1, SEPTIN9, GAS7, IGLL1, ELFN1, SH2D3C, RGS1, TCL1A,
PBX2, ZAP70, ZNF26, HLA-DPB1, INPP5D, RASGRP2, LOC100507034, CRYBB2P1, ZSCAN2, DYRK3, ELFN2, POFUT4, KDM4B, DNMT3A, LOC100505564, MADCAM1, CLK3, MTUS2, LILRA2, SUN2, DOK3, PYHIN1, SIT1, RPTOR, ZNF549,
IL16, FBXW4P1, LOC100652917, APBB1IP, TBC1D30, LOC100506425, IGLV1-40, HLX, ANKZF1, TTC7A, GAB1, LAIR1, SCARF1, CCND3, CD79A, ADARB2, LILRB1, LOC100129476, IPMK, LOC100507254, DTNBP1, RCBTB2, RUNDC1, HPS4, CMTM1,
BACH2, TTBK2, LY9, LOC100505500, BAHCC1, GRAMD1A, TFEB, C12orf42, LOC100506776, ARL11, MOB3A, TBC1D10C, YPEL1, BLNK, TERT, GRAP, ZNF548, RUBCNL, ZFP36L2, PARVG, DNTT, LCN8, RASD1, TBCC, S1PR4,
PTPRCAP, HMHB1
